Organism: Mus musculus
Source: Mouse Genome Informatics, Mammalian Phenotype annotations of single-gene genotypes

Genes whose perturbation gives this phenotype (2):
- Slc27a4 (solute carrier family 27 (fatty acid transporter), member 4): Slc27a4<tm1Wsr>/Slc27a4<tm1Wsr> PMID:12821645
- Far2 (fatty acyl CoA reductase 2): Far2<tm2b(KOMP)Wtsi>/Far2<tm2b(KOMP)Wtsi> PMID:30372477

Further genes annotated to more specific terms (230):
Aars1, Abraxas2, Acer1, Acp2, Adam17, Adamts2, Adamts20, Aft, Ahr, Akt1, Alo1, Alo2, ao, Apc, Arcn1, Ash1l, Asl, Ass1, Atp7a, Atr, Awat1, Awat2, B4galt1, ba, Barx2,
Bcat2, Bcl2, Bloc1s3, Bmal1, Bmp7, Braf, Brca1, Cal5, Card14, Cask, Cbs, Cbx7, Cchcr1, Cd109, Cd34, Cdkn1a, Cdsn, Celsr1, Cers4, Chuk, Cidea, Cisd2, Clcn7, crhx, Cst6,
Ctnnb1, Ctsl, Cux1, Cyp26b1, Dlg4, Dnase1l2, dny, Dsc1, Dsg3, Dsg4, Dsp, Eda, Edar, Edaradd, Egfr, Elovl3, En1, Enpp1, Ercc2, Ets2, Fa2h, Fbxo11, Fgf10, Fgf20, Fgfr2,
Fig4, Fign, Flg, Foxe1, Foxn1, Foxq1, Fzd6, Gab1, Gata3, Gata5, gdn, Gjb6, Gk5, Gnrhr, Gorab, Grhl1, Gsdma3, Hag, Herc3, hl, Hoxc13, Hoxd13, Hr, Hsd3b6, Ift27,
Igf1, Igf1r, Irf6, Itgb2, Itgb6, Itpa, Kdm4c, Kdm7a, Kiss1, Kiss1r, Kl, Krt10, Krt17, Krt25, Krt27, Krt71, Krt75, Krt76, Ksr1, Lama5, Lbr, Lef1, Lepr, Lgr4, Lhx2,
Liph, Lmna, Lncpint, Lrig1, Lrp4, lt, Lyst, Mab21l1, Mir205, Mitf, Mpv17, Mpzl3, Mta2, Myo5a, Mysm1, Ncoa6, Nedd4, Ngfr, Nhlh2, Noa, Nog, Nsdhl, Oat, olt, Ostm1,
Ovol1, Padi3, Pah, Pds5a, Per2, Pex3, pf, Pfkl, pk, Pkp3, Plcd1, Plin2, Pmel, Pnn, Ppard, Ppp1r13l, Ppp2r5a, Prickle1, Prss8, Ptch1, Pygo2, Rad18, Raf1, Rassf9, Rela,
Rhbdf2, ro, Runx2, Ryr1, Sav1, Scd1, Scd2, seb, Sfn, Sgk3, sgl, Sgta, Sha, Shar, Sharpin, Shh, Slc24a5, Slc30a4, snthr, snthr2, Soat1, Sod1, Sox10, Sox18, Sox21,
Sp6, Spink5, St14, Stag1, Stol, Tal1, Tbrg1, Tgfa, Tgm3, thnh, Tm9sf4, Tmem79, Tmprss6, Traf6, Trex1, Trp63, Trps1, Trpv3, Ttc7, Tuft1, Twist2, Tyr, Uaca, Vdr, Ve,
Xlhl, Xpc, Zdhhc13, Zdhhc21, Zmpste24

Phenotype: abnormal pilosebaceous unit morphology
any structural anomaly of an epidermal invagination consisting of hair, hair follicle, arrector pili muscle and sebaceous gland
Identifier: MP:0030572
Synonyms: abnormal fabrica pilosebacea morphology; abnormal pilo-sebaceous apparatus morphology; abnormal pilo-sebaceous unit morphology; abnormal pilosebaceous apparatus morphology
Parent terms: is a abnormal skin adnexa morphology
Child terms with annotated genes: abnormal hair follicle morphology (163); abnormal sebaceous gland morphology (82); abnormal hair shaft morphology (83); abnormal arrector pilli muscle morphology (1)
